Organism: Homo sapiens
Source: Enrichr library GWAS Catalog 2025
Set type: genes mapped to variants associated with a trait
Resource: https://www.ebi.ac.uk/gwas

Genes (118):
ABCA1 AFF1 AGMO ALDH2 ANGPTL4 APOA4 APOA5 APOB APOC1 APOE ARAP2 ARID1A ARNT BAZ1B BCDIN3D BDNF BMAL1 BPTF BUD13 CAMK2B CD300LG CD68 CELF1 CEP68 CETP
CMIP COASY COBLL1 COLEC12 CPNE4 CRTAC1 DGKB DR1 DYRK1A EDC4 ENG ERCC4 ERICH2 EXOC6 FADS1 FADS2 FTO G6PC2 GADD45G GALNT2 GCK GCKR GIT2 GLTP GPR139
HCAR2 HECTD4 HERPUD1 HLA-B HLA-DRB1 HMGA1 HNF4A ILRUN JMJD1C KCNH2 KLF14 KMT2A LIPC LIPG LPA LPL MC4R MICB MLLT10 MLXIPL MTNR1B MYL2 NAALADL1 NAT2 NEU2
NFAT5 NPC1 NR1H3 OPRL1 OR8U3 PABPC4 PCCB PCIF1 PDXDC1 PGS1 PKMYT1 PMAIP1 POC5 PPP4R3B PRKN PURG RBM6 RSPO3 SEC16B SIK3 SIPA1 SLC18A1 SLC39A8 SNX10 SNX13
STAM2 STOML3 TAOK2 TCF7L2 TMEM18 TMEM258 TNRC6A TOMM40 TRIB1 TRPS1 TYRO3 USP1 VEGFA WDR48 ZC3H4 ZNF644 ZNF664 ZPR1

Gene list: METABOLIC SYNDROME
